Organism: Homo sapiens
Source: Enrichr library DSigDB
Set type: genes related to a drug: targets, kinase assay hits, perturbation signatures and literature links
Resource: http://tanlab.ucdenver.edu/DSigDB/DSigDBv1.0/

Genes (11):
XIAP CASP3 CYP2C9 ADRB2 SMOX ADRB1 FXYD2 EHMT2 CYP1A2 THPO SAT1

Gene list: spermidine CTD 00006769
